Organism: Homo sapiens
Source: Enrichr library PanglaoDB Augmented 2021
Set type: marker genes of a cell type
Resource: https://panglaodb.se/

Genes (99):
ABCA12, AJUBA, ALDH1A3, ALDH3B2, ALOXE3, AMOTL2, AP1M2, ARHGEF16, ATP6V0A4, BAIAP2L1, C6orf132, CCND1, CCNO, CD276, CDH3, CDS1, CELSR1, CLDN4, CRABP2, CTSV, DLX3, DSP, EMP2, ENAH, EPN3,
ESRP1, FERMT1, FOXA1, FXYD3, GJB3, GNG12, GPX8, GRB7, GRHL1, GRHL2, GRHL3, HOXC13, IGSF3, IRX2, IRX2-DT, IRX3, IRX4, IRX5, KCNS3, KLRG2, KRT15, KRT16, KRT18, KRT19, KRT8,
KRT80, LRRC8E, LYPD3, LYPD6, MAL2, MLPH, MSX2, MYO1B, NECTIN4, NHSL3, NTF4, OVOL1, OVOL2, PACSIN3, PADI3, PAX9, PERP, PKP3, PPIC, PTGES, PTPRF, PTPRU, RBBP8NL, RHBDF1, RHOV,
RIPK4, RND3, S100A14, SACK1B, SDC1, SEMA3F, SERTAD4, SFN, SH2D4A, SHROOM3, SIX4, SP6, TEAD3, TFAP2A, TFAP2C, TMEM54, TOM1L1, TPBG, TRIM29, TUFT1, USP43, WNT7B, WWC1, YAP1

Gene set: Trophoblast Stem Cells
